# DOCEBENONE

Organism: Homo sapiens
Source: DGIdb

Targets (16):
- VDR (vitamin D receptor): DTC
- CBX1 (chromobox 1): DTC
- ALDH1A1 (aldehyde dehydrogenase 1 family member A1): DTC
- MAPT (microtubule associated protein tau): DTC
- RGS4 (regulator of G protein signaling 4): DTC
- CYP3A4 (cytochrome P450 family 3 subfamily A member 4): DTC
- MPHOSPH8 (M-phase phosphoprotein 8): DTC
- CYP2C19 (cytochrome P450 family 2 subfamily C member 19): DTC
- CYP2D6 (cytochrome P450 family 2 subfamily D member 6 (gene/pseudogene)): DTC
- KDM4A (lysine demethylase 4A): DTC
- EHMT2 (euchromatic histone lysine methyltransferase 2): DTC
- ATXN2 (ataxin 2): DTC
- NFE2L2 (NFE2 like bZIP transcription factor 2): DTC
- CYP2C9 (cytochrome P450 family 2 subfamily C member 9): DTC
- BAZ2B (bromodomain adjacent to zinc finger domain 2B): DTC
- AR (androgen receptor): DTC
